GO term: regulation of epithelial cell proliferation
Species: Gallus gallus
Database: Gene Ontology annotations
Description: Any process that modulates the frequency, rate or extent of epithelial cell proliferation.
Identifier: GO:0050678
Parent terms: is a regulation of cell population proliferation
Regulates: regulates epithelial cell proliferation
Child terms with annotated genes: regulation of endothelial cell proliferation (55); regulation of keratinocyte proliferation (14); regulation of urothelial cell proliferation (1); positive regulation of epithelial cell proliferation (64); negative regulation of epithelial cell proliferation (39); regulation of type B pancreatic cell proliferation (3); regulation of synoviocyte proliferation (1); regulation of sebum secreting cell proliferation (1); regulation of cholangiocyte proliferation (1); regulation of hepatocyte proliferation (1); regulation of epithelial cell proliferation involved in lung morphogenesis (2); regulation of lens epithelial cell proliferation (1)
Aspect: biological process
Evidence codes: IEA electronic annotation

Genes annotated directly (3):
- PRKDC (protein kinase, DNA-activated, catalytic polypeptide): involved in, IEA
- SIX5 (SIX homeobox 5): involved in, IEA
- UHRF1 (ubiquitin like with PHD and ring finger domains 1): involved in, IEA

Further genes annotated to more specific terms (109):
A0A8V0ZCF9, A0A8V0ZVA9, ADAM17, AGGF1, AGTR1, AKT3, AQP11, ATOH8, B2M, BMP4, BMP5, BMP6, CASK, CAV1, CAV2, CDC42, CDC73, CDK6, DAB2IP, DLL4, DUSP10, EGF, EGFR, EGR3, EPGN,
ERBB2, ERBB3, ERBB4, EXTL3, F3, FGF10, FGFBP1, FGFR1, FGFR2, FLT1, FLT4, FZD7, GATA2, GATA6, GDF2, GDF5, GHRL, HMGB2, HMOX1, HRAS, IGF1, IL10, ITGA4, ITGB3, JCAD,
KDR, KLF9, KRIT1, LECT1, LOC121109863, MED1, MEF2C, MMRN2, MYC, MYDGF, NFIB, NGFR, NME2, NOTCH2, NR1D1, NR4A1, NR4A3, NRAS, NUS1, OSR1, OVOL3, PAX2, PDCD10, PDCD6, PIK3CD,
PKHD1, PLCG1, PPP1R16B, PRKCA, PRKD1, PTPRK, PTPRN, RGCC, RUNX3, SAAL1, SCG2, SFRP1, SFRP2, SGPP2, SIRT1, SLC39A9, SOX11, SOX9, SRSF6, STAT1, STXBP4, SULF1, TCF7L2, TEK, TGFA,
TGFB2, THBS1, TNFAIP3, TNMD, VASH1, VDR, VEGFA, WNT3A, YAP1
